# actin filament polymerization

Organism: Schizosaccharomyces pombe
Source: Gene Ontology annotations
Aspect: biological process
Evidence codes: EXP inferred from experiment; IBA biological aspect of ancestor; IDA direct assay; IEA electronic annotation; IMP mutant phenotype; NAS non-traceable author statement

Assembly of actin filaments by the addition of actin monomers to a filament.

Genes annotated directly (6):
- arc2 (ARP2/3 actin-organizing complex subunit Arc34): involved in, IEA; IBA
- arc4 (ARP2/3 actin-organizing complex subunit Arc4): involved in, IEA
- arp3 (ARP2/3 actin-organizing complex actin-related protein subunit Arp3): involved in, IMP PMID:11231572
- cdc12 (cytokinetic formin Cdc12): involved in, IDA PMID:12796476; EXP PMID:38603491
- cdc3 (profilin): involved in, IDA PMID:19028693; IDA PMID:24127216
- crn1 (coronin Crn1): involved in, NAS

Identifier: GO:0030041
Synonyms: actin polymerization
Parent terms: is a actin polymerization or depolymerization; is a protein polymerization
